TBC1D10C (Homo sapiens): relations recorded in MSigDB transcription factor motif sets

TBC1D10C has its expression controlled by ELK1; ETS1; ETS2; ETV4; FOXO4; GABPA; GABPB2; MAZ; SPI1.